Set: hprt1
Organism: Homo sapiens
Source: Harmonizome dataset GeneRIF Biological Term Annotations
Set type: biological term
Association: gene-biological term associations from literature-supported statements describing functions of genes
Measurement: association by literature curation
hypoxanthine phosphoribosyltransferase 1. The protein encoded by this gene is a transferase, which catalyzes conversion of hypoxanthine to inosine monophosphate and guanine to guanosine monophosphate via transfer of the 5-phosphoribosyl group from 5-phosphoribosyl 1-pyrophosphate. This enzyme plays a central role in the generation of purine nucleotides through the purine salvage pathway. Mutations in this gene result in Lesch-Nyhan syndrome or gout.[provided by RefSeq, Jun 2009] (NCBI Entrez Gene Database, 3251)

Genes (3):
HPRT1, PRPS1, ALAS1
